microRNA set: GO0019210 kinase inhibitor activity
Species: Mus musculus
Database: miEAA, miRWalk GO mature

microRNAs (3):
mmu-miR-155-5p, mmu-miR-9-5p, mmu-miR-223-3p
